Nephritis
Homo sapiens, Enrichr library DisGeNET

Set type: genes associated with a disease
Resource: https://www.disgenet.org

Genes (161):
LGALS9 YBX1 MYH9 CD1C MIR20A AGT ALB CAST CD46 MT-CO1 CXCR3 ICAM1 FCGR2A IGHG3 TRAP1 NLRP1 TNFSF13B ACE2 IL17RD TLR9 IL4 IL23A PLAU VCAM1 SPAG11B
PTK2 SMAD7 ANXA2 CCN3 CFH OTUB1 TGFBR2 TM7SF2 OGG1 FCGR3B THY1 CCND2 CCR1 SERPINB7 CASP10 GATA3 IL1B VTCN1 MT-CO2 IL1A RBM45 PCNA AGTR1 C3 PTGS2
IGAN1 IL1RN MMP3 TRIM21 IGHA1 IL18 HVCN1 VEGFA FLI1 TNFRSF1B SPAG11A ATN1 DNASE1L3 TIMP4 MT1A PTK2B HSP90B2P SOX9 SNRPD1 FLII CXCR2 COL4A3 ST8SIA4 CD151 HLA-DRB1
SERPINE1 NPHS2 IL5 IKBKG ITGB2 TLR3 EDN1 PDGFB TLR7 TREM1 CAV1 FAS IFN1@ CXCL8 NFE2L2 MIR193A CD40 PTGER2 CD34 NFKB1 CCL3 ESR1 RNPC3 ACE CD28
NOS3 IL17A SUMO4 SMAD6 IL10RA COL4A2 DNASE1 LGALS3 AIF1 CD40LG ITGAL ITGA4 MYD88 SNRPA PTGS1 IL17F PTPRO CXCL10 CYP2J2 GADD45G PROCR IL17D SCGB1A1 COL4A4 MMP8
ALMS1 ANGPT1 HSPE1 CASP1 MET COL4A5 PODXL GREM1 FCGR3A SOCS1 CAMK4 IL11 CCL2 CRYGD NLRP3 NEU1 KLK4 FGF2 LGALS1 MIR155 ITGAM TRBV20OR9-2 CCR5 TNF NOS2
CCN2 MT2A HLA-B ALOX15 IL22 C1R TGFB1 FN1 HLA-DQB1 CDKN2A TNFRSF12A
